Atypical Teratoid Rhabdoid Tumor
Homo sapiens, Enrichr library DisGeNET

Set type: genes associated with a disease
Resource: https://www.disgenet.org

Genes (44):
ACACA ATM AURKA BCL2 BMS1 BRAF CA2 CCND1 CLDN6 EGF EWSR1 EZH2 HMGA2 IGF1R INSR LIN28A LIN28B MAP2K7 MIR142 MIR221 MIR34A MIR601 MIRLET7B MYC MYCN
NF2 PHF5A PIK3CA PIK3CB PIK3CD PIK3CG PROM1 PTK2B RHD RIMS2 SLC25A20 SMARCA4 SMARCB1 SPP1 SUN2 TBX1 TBX5 TEAD4 TP53
